GO term: thrombocyte differentiation
Species: Bos taurus
Database: Gene Ontology annotations
Description: The process in which a relatively unspecialized myeloid precursor cell acquires the specialized features of a thrombocyte, a nucleated cell found in all vertebrates but mammals involved in hemostasis.
Identifier: GO:0002574
Parent terms: is a myeloid cell differentiation
Aspect: biological process
Evidence codes: IEA electronic annotation

Genes annotated directly (1):
- BAP1 (BRCA1 associated deubiquitinase 1): involved in, IEA
